# anterior visceral endoderm cell migration (GO:1905070)

Organism: Mus musculus
Source: miEAA, GO Annotations indirect mature

microRNAs (2):
mmu-let-7b-5p mmu-miR-34b-5p
